Cytomegalovirus retinitis
Homo sapiens, Enrichr library Rare Diseases AutoRIF ARCHS4 Predictions

Set type: genes associated with a disease
Resource: https://amp.pharm.mssm.edu/geneshot/

Genes (200):
ABTB1, ACSL1, ADAM8, ADGRE2, ADGRE5, ADORA2A, ALOX5, AMPD3, ANXA11, AOAH, AP5B1, APOBR, AQP9, ARAP1, ARHGAP27, ARHGAP30, ARHGAP4, ARHGAP45, ARHGEF2, ARRB2, BCL3, C5AR1, CCR1, CCR5, CD4,
CD53, CD68, CEBPB, CHST11, CHST15, CORO1A, CSF2RB, CSK, CTDSP1, CTSS, CTSZ, CYBA, CYTH1, CYTH4, DHX58, DOCK2, DOK3, EFHD2, EHBP1L1, EHD1, ELF4, ELL, EMILIN2, EVI2B, FCGRT,
FGR, FMNL1, FOSL2, FURIN, GAK, GBP2, GMIP, GNAI2, GPSM3, GRK2, GRN, HCK, HCLS1, HELZ2, HLA-A, HLA-B, HLA-C, HLA-E, ICAM1, IFI30, IFNGR2, IL10RA, IL17RA, IL4R, IL6R,
IRF1, IRF5, IRF9, ISY1-RAB43, ITGAX, KCNQ1, KLF13, LAPTM5, LCP1, LCP2, LGALS9, LILRA6, LILRB1, LILRB2, LILRB3, LILRB4, LITAF, LRP10, LRRC25, LSP1, LYN, MAN2B1, MAPKAPK2, MCL1, MGAT1,
MOB3C, MPEG1, MVP, MX2, MYD88, MYO1F, MYO1G, MYO9B, NADK, NBEAL2, NCF1, NCF1B, NCF1C, NCF2, NCF4, NCKAP1L, NFAM1, NFKB1, NFKB2, NINJ1, NLRC5, NOD2, NUCB1, OGFR, OSCAR,
PARP10, PARP12, PIK3AP1, PIK3R5, PILRA, PLAUR, PLCB2, PLEKHO1, PLEKHO2, PPM1M, PPP1R18, PRKCD, PSAP, PTAFR, PTPN6, RAB35, RAPGEF1, RASSF5, RELB, RELT, RHOG, RIN3, RNF19B, RPS6KA1, SBNO2,
SECTM1, SH3BP1, SIGLEC1, SIGLEC9, SIPA1, SIRPA, SLC15A3, SLC43A2, SMAP2, SPI1, SQOR, STAT6, STK40, STX11, STXBP2, SUN2, TAP1, TBC1D2B, TBXAS1, TCIRG1, TEP1, TFEB, TGFB1, THEMIS2, TICAM1,
TLN1, TLR2, TLR4, TLR8, TMBIM1, TMEM127, TNFAIP2, TNFRSF14, TNFRSF1A, TNFRSF1B, TNIP1, TOM1, TRAF1, TRIM25, TYK2, TYMP, TYROBP, UNC93B1, VASP, VAV1, VSIR, WAS, WIPF1, ZC3H12A, ZDHHC18
